microRNA set: Phenylalanine metabolism
Species: Homo sapiens
Database: miEAA, KEGG mature

microRNAs (122):
hsa-miR-6780b-5p, hsa-miR-103a-3p, hsa-miR-376c-3p, hsa-miR-4537, hsa-miR-6800-5p, hsa-miR-548a-3p, hsa-miR-6894-5p, hsa-miR-335-5p, hsa-miR-200b-3p, hsa-miR-5003-5p, hsa-miR-8485, hsa-miR-5010-3p, hsa-miR-181a-5p, hsa-miR-148b-3p, hsa-miR-513b-5p, hsa-miR-181b-5p, hsa-miR-549a-3p, hsa-miR-1255a, hsa-miR-876-5p, hsa-miR-4699-5p, hsa-miR-124-3p, hsa-miR-556-3p, hsa-miR-769-5p, hsa-miR-7847-3p, hsa-miR-6504-3p,
hsa-miR-590-3p, hsa-miR-377-5p, hsa-miR-483-3p, hsa-miR-497-5p, hsa-miR-6851-5p, hsa-miR-4426, hsa-miR-320a-3p, hsa-miR-5580-3p, hsa-miR-744-5p, hsa-miR-181d-5p, hsa-miR-429, hsa-miR-5588-3p, hsa-miR-2110, hsa-miR-122b-5p, hsa-miR-342-3p, hsa-miR-107, hsa-miR-146a-5p, hsa-miR-6124, hsa-miR-554, hsa-miR-124-5p, hsa-miR-484, hsa-miR-16-5p, hsa-miR-196a-5p, hsa-miR-628-5p, hsa-miR-548az-3p,
hsa-miR-455-3p, hsa-miR-3605-5p, hsa-miR-361-3p, hsa-miR-6739-5p, hsa-miR-195-5p, hsa-miR-765, hsa-miR-671-5p, hsa-miR-17-3p, hsa-miR-216b-3p, hsa-miR-892c-3p, hsa-miR-5000-5p, hsa-miR-452-5p, hsa-miR-5004-3p, hsa-miR-205-5p, hsa-miR-603, hsa-miR-873-5p, hsa-miR-548ar-3p, hsa-miR-4271, hsa-miR-1324, hsa-miR-335-3p, hsa-miR-5582-3p, hsa-miR-1282, hsa-miR-548f-3p, hsa-miR-4448, hsa-miR-1228-5p,
hsa-miR-451a, hsa-miR-2114-5p, hsa-miR-766-5p, hsa-miR-3689d, hsa-miR-4786-3p, hsa-miR-15a-5p, hsa-miR-1-3p, hsa-miR-3622a-3p, hsa-miR-548e-3p, hsa-miR-6733-5p, hsa-miR-186-3p, hsa-miR-6134, hsa-miR-3622b-3p, hsa-miR-500a-5p, hsa-miR-6840-3p, hsa-miR-4676-3p, hsa-miR-665, hsa-miR-1292-3p, hsa-miR-126-5p, hsa-miR-6740-5p, hsa-miR-6765-3p, hsa-miR-92a-3p, hsa-miR-6086, hsa-miR-424-5p, hsa-miR-6077,
hsa-miR-6880-5p, hsa-miR-145-5p, hsa-let-7a-5p, hsa-miR-22-3p, hsa-miR-6838-5p, hsa-miR-4662b, hsa-miR-4647, hsa-miR-4468, hsa-miR-200c-3p, hsa-miR-4725-3p, hsa-miR-93-3p, hsa-miR-7-5p, hsa-miR-1255b-5p, hsa-miR-4668-5p, hsa-miR-6499-3p, hsa-miR-6516-5p, hsa-miR-8064, hsa-miR-1290, hsa-miR-3153, hsa-miR-3167, hsa-miR-181c-5p, hsa-miR-15b-5p
